Organism: Homo sapiens
Source: DoRothEA, low-confidence levels D and E
Confidence scale: A (highest, curated) to E (lowest, predicted from motifs or co-expression)

Confidence E, positive mode of regulation (68):
ACVRL1, ADAP2, BST2, C1QA, C1QB, CBFA2T3, CCM2L, CDH24, CDR2L, CNRIP1, CSF2RB, DIPK2B, DOK2, EGFL7, FBXO17, FOLR2, GATA5, GBGT1, GIMAP1, GMFG, HHEX, HOXA2, HOXA3, HOXA5, HOXA6,
HOXB2, HOXB3, HOXB4, HOXB5, HOXB7, HOXB8, HOXB9, HOXD8, ISLR2, ITGAM, LYL1, MAPK12, MFNG, MRC1, NAALADL1, NOVA2, NPDC1, NPR1, NR2F2, PDGFB, PLOD3, PROCR, PSPN, RIPK3, RNASE1,
RTL8B, S1PR4, SH2D3C, SHANK3, SHROOM1, SIGLEC1, SOX18, SYDE1, TAL1, TCN2, TDRD10, TIPE2, TMEM150B, TMEM273, TOX2, VSIG4, XKR8, ZNF366

Transcription factor: HOXB6 (homeobox B6)
